SOX10 (SRY-box transcription factor 10)
Homo sapiens, TFLink, small-scale evidence

Targets (14):
- MIA (MIA SH3 domain containing): chromatin immunoprecipitation assay, inferred by curator [GTRD, TRRUST]; PMID 12783851, 24608986, 29087512, 27924024
- GJC2 (gap junction protein gamma 2): inferred by curator [TFe_via_DoRothEA, TRRUST]; PMID 20695017, 29087512, 22458515
- PRG2 (proteoglycan 2, pro eosinophil major basic protein): inferred by curator [TRRUST]; PMID 11734543, 29087512
- MBP (myelin basic protein): inferred by curator [TFe_via_DoRothEA, TRRUST]; PMID 11734543, 29087512, 22458515
- RET (ret proto-oncogene): inferred by curator [TFe_via_DoRothEA, TRRUST]; PMID 14523991, 20977903, 29087512, 22458515
- MPZ (myelin protein zero): inferred by curator [TFe_via_DoRothEA, TRRUST]; PMID 21179557, 29087512, 22458515
- PMP22 (peripheral myelin protein 22): inferred by curator [TRRUST]; PMID 11734543, 29087512
- PXMP2 (peroxisomal membrane protein 2): inferred by curator [TRRUST]; PMID 11734543, 29087512
- MITF (melanocyte inducing transcription factor): chromatin immunoprecipitation assay, inferred by curator [GTRD, ReMap, TFe_via_DoRothEA, TRRUST]; PMID 29126285, 22458515, 10938265, 16494873, 16921166, 27924024 and 2 more
- GJB1 (gap junction protein beta 1): chromatin immunoprecipitation assay, inferred by curator [GTRD, TFe_via_DoRothEA, TRRUST]; PMID 11734543, 22458515, 16494873, 27924024, 15470753, 29087512 and 1 more
- COL11A2 (collagen type XI alpha 2 chain): inferred by curator [TRRUST]; PMID 12783851, 29087512
- DCT (dopachrome tautomerase): chromatin immunoprecipitation assay, inferred by curator [GTRD, ReMap, TFactS_via_DoRothea, TFe_via_DoRothEA]; PMID 1999537, 29126285, 22458515, 22761861, 27924024
- NES (nestin): inferred by curator [TRRUST]; PMID 29087512, 19845757
- EDNRB (endothelin receptor type B): inferred by curator [TFe_via_DoRothEA, TRRUST]; PMID 16623715, 29087512, 22458515
